# meta

Organism: Homo sapiens
Source: Harmonizome dataset GeneRIF Biological Term Annotations
Set type: biological term
Association: gene-biological term associations from literature-supported statements describing functions of genes
Measurement: association by literature curation

Genes (8):
MTHFR, EXT2, SERPINA1, HRH1, HFE, RHO, BDNF, GSTP1
